alanine degradation III
Saccharomyces cerevisiae, YeastCyc, ConsensusPathDB

Genes (2):
- ALT1 (alanine transaminase ALT1)
- ALT2 (alanine transaminase ALT2)
